positive regulation of mitochondrial membrane permeability involved in apoptotic process
Homo sapiens, Harmonizome dataset GO Biological Process Annotations

Any positive regulation of mitochondrial membrane permeability that is involved in apoptotic process. (Gene Ontology, GO_1902110)

Link: http://amigo.geneontology.org/amigo/term/GO:1902110
Set type: biological process
Association: gene-biological process associations from curated gene annotations
Measurement: association by literature curation

Genes (10):
ATF2 BCL2L11 BID BLOC1S2 BNIP3 BNIP3L EYA2 RHOT1 RHOT2 RTL10
